Gene list: Anterior pituitary insufficiency familial
Species: Homo sapiens
Database: Enrichr library Rare Diseases GeneRIF ARCHS4 Predictions
Set type: genes associated with a disease
Resource: https://www.ncbi.nlm.nih.gov/gene/about-generif

Genes (200):
RP11-302F12.1, RTN4RL1, RPL13, RNFT2, ABCC8, RPS15AP38, MTHFD2P1, FXYD2, SCG5, RP11-613M10.9, SYT14, PRR36, RPL17P49, GNG4, MAGEE1, LHX5, RP11-20O24.4, CPE, PPDPF, MYT1, FKBP1B, ANKS1B, FAM171A2, RP4-569D19.5, BRSK2,
FEZF2, PGM5P2, ARVCF, RPL26P3, RP11-61F5.1, CDKN1C, RPS12P2, EFS, LGR6, PDX1, PRRG3, ZNF618, PDGFA, SLC22A17, AF277315.13, SHOX, APC2, PPM1N, RIMBP2, ONECUT3, HMGN1P14, DNAJC12, CIMIP2B, KB-1582A10.1, AC007365.4,
RP11-330M2.4, SULT2A1, CNKSR2, RUNDC3A, PHF21B, RPL7AP30, CTXN1, INS, KIF5C, ELAVL3, RP11-713C19.2, PTPRN2, GPR85, MAB21L3, GPM6A, BLOC1S4, NKX2-2, NHLH1, RPS3AP42, SCRT1, GPC2, FNDC5, SHANK1, SCG3, AC069154.4,
PAK3, CACNB3, PARM1, BEX1, NR5A1, RP11-667F9.1, CAMK2N2, NPM1P40, EMX2, FIMP1, PTPRN, CNGB1, NPTX2, RP11-179A10.2, AMER3, EPB41L1, NBPF17P, SEZ6L2, SEPTIN7P2, CNIH2, NEUROD1, ARHGEF9, SYT7, ST8SIA3, RPL17P25,
MAFA, RPS7P14, C1orf122, RP1-52D1.1, STAG2, MYL12BP2, SLC30A8, CYP17A1, GCK, MAML3, CABP7, NAT14, RP11-93O17.2, DCUN1D3, GJD2, UBE2Q2P1, DTX3, RP11-283C24.2, FGF8, ERO1B, CELF5, RP11-325O24.5, GABRB3, SBK1, NAIF1,
HNRNPA1P40, RPL8P2, UNCX, PAPSS2, CTB-50L17.2, LRRC37A, SCAMP5, CHGB, AHDC1, SCGN, PCSK2, L34079.2, FREM2, CELF3, RP11-302B13.5, GAD2, HTATSF1P1, GMFB, CADPS, C11orf42, RP11-568J23.1, ZNF428, TMEM163, MEX3A, KCNK3,
STAR, DPP6, H3P6, RP5-878I13.1, GHRH, IGSF21, MAP6, FDX1, NPIPA3, ADCYAP1, CASR, TTC9B, PLCXD3, AC111155.1, GRAMD1B, RAB15, ALG14, SLC29A4, G6PC2, LHX2, ZNF302, NDN, NACAD, SIX3, SSBP3,
BEX2, AC079150.2, CTD-2218G20.1, INA, UNC93B6, FAM174B, MXRA7, NICOL1, GDAP1L1, CYP21A2, CYP11A1, PPP1R1A, TMC1, INSM1, PCSK1, NEURL1, PCSK1N, LINGO1, SHC2, GNAZ, FARP1, GOLGA8UP, CTD-2060C23.1, RPL3P4, STMN3
